ectropion
Homo sapiens, Rat Genome Database disease ontology annotations

The turning outward (eversion) of the edge of the eyelid, resulting in the exposure of the palpebral conjunctiva. (Dorland, 27th ed)

Identifier: DOID:1570
Synonyms: ectropion of eyelid; ectropions; everted margin
Parent terms: is a eyelid disease
Child terms with annotated genes: blepharocheilodontic syndrome (2); Paralytic Ectropion (1)
Evidence codes: IAGP association of genotype and phenotype

Genes annotated directly (4):
- ABCA12 (ATP binding cassette subfamily A member 12): IAGP from ClinVar PMID:19664001; IAGP from ClinVar PMID:25741868
- ALOX12B (arachidonate 12-lipoxygenase, 12R type): IAGP from ClinVar PMID:25741868
- ETS1 (ETS proto-oncogene 1, transcription factor): IAGP from ClinVar PMID:25741868
- KMT2D (lysine methyltransferase 2D): IAGP from ClinVar PMID:25741868

Further genes annotated to more specific terms (3):
CDH1, CTNND1, PMPCA
